negative regulation of protein transport (GO:0051224)
Mus musculus, miEAA, GO Annotations indirect mature

microRNAs (24):
mmu-miR-124-3p mmu-miR-136-5p mmu-miR-1983 mmu-miR-19b-3p mmu-miR-24-3p mmu-miR-25-3p mmu-miR-26a-5p mmu-miR-324-3p mmu-miR-329-3p mmu-miR-362-3p mmu-miR-412-3p mmu-miR-466d-5p mmu-miR-466h-5p mmu-miR-466i-5p mmu-miR-466j mmu-miR-466k mmu-miR-466l-5p mmu-miR-466m-5p mmu-miR-466n-5p mmu-miR-466q mmu-miR-541-5p mmu-miR-669m-5p mmu-miR-743a-3p mmu-miR-743b-3p
